# metanephric glomerulus vasculature development

Organism: Rattus norvegicus
Source: Gene Ontology annotations
Aspect: biological process
Evidence codes: IEA electronic annotation; ISO sequence orthology; ISS sequence or structural similarity

The biological process whose specific outcome is the progression of a metanephric glomerulus vasculature from an initial condition to its mature state. This process begins with the formation of the metanephric glomerulus vasculature and ends with the mature structure. The metanephric glomerulus vasculature is composed of the tubule structures that carry blood or lymph in the metanephric glomerulus.

Genes annotated directly (2):
- Aqp1 (aquaporin 1): involved in, IEA; ISO
- Osr1 (odd-skipped related transcription factor 1): involved in, ISS; ISO

Further genes annotated to more specific terms (5):
Cd34, Pdgfb, Pdgfra, Pdgfrb, Tcf21

Identifier: GO:0072239
Parent terms: is a glomerulus vasculature development; part of metanephric glomerulus development
Child terms with annotated genes: metanephric glomerular mesangium development (3); metanephric glomerular endothelium development (1); metanephric glomerulus vasculature morphogenesis (3)
